# NEURODEVELOPMENTAL DISORDER AND STRUCTURAL BRAIN ANOMALIES WITH OR WITHOUT SEIZURES AND SPASTICITY

Organism: Rattus norvegicus
Source: Rat Genome Database disease ontology annotations
Evidence codes: ISO sequence orthology

An autosomal recessive neurologic disorder characterized by global developmental delay apparent from early infancy, poor overall growth, impaired intellectual development with delayed or absent speech, axial hypotonia, and peripheral spasticity. Brain imaging shows cerebral atrophy, poor or absent myelination with loss of white matter volume.

Genes annotated directly (1):
- Ptpn23 (protein tyrosine phosphatase, non-receptor type 23): ISO from OMIM; ISO from ClinVar PMID:25741868

Identifier: DOID:9005433
Synonyms: NEDBASS; PTPN23-RELATED CONDITION; PTPN23-RELATED DISORDERS
Parent terms: is a epilepsy; is a Neurodevelopmental Disorders; is a Nervous System Malformations
